miR-138-5p (seed GCUGGUG)
Homo sapiens, TargetScanHuman 8.0

Members: hsa-miR-138-5p AGCUGGUGUUGUGAAUCAGGCCG

Method: default predictions from seed matches in 3' UTRs; a lower score predicts stronger repression

Cumulative weighted context++ score -0.4 or lower (208):
ADCYAP1R1, ADGRA2, ADGRL1, AGO1, AMMECR1, ANK1, ANKRD13B, ANKRD54, ANO10, ARHGAP42, ARHGEF3, ARL6IP5, ARRDC3, ATG9B, BAZ1B, BLTP3A, BNIP3L, C12orf43, C6orf47, CALN1, CAMK2N1, CASP3, CCDC186, CCDC85C, CCND3,
CELF5, CHST10, CINP, CLCN2, CLIP1, CLK3, CLN5, CLNS1A, CLVS1, CNOT8, CREB3L2, CTDSPL2, CTSH, CYP3A5, DAPK2, DCP1A, DCUN1D4, DESI2, DGKE, DNAJB6, DTX4, DUSP16, DVL2, EBPL, EFNB3,
EID1, EIF4EBP1, EIF4EBP2, EN2, EPHA8, ERI1, EZH2, FAM169A, FEM1C, FERMT2, FNDC8, FOXC1, FOXP4, FSD1, GATAD2A, GM2A, GNG2, GTPBP1, H3-3B, HAP1, HK1, HRK, IER5L, IGLON5, JAZF1,
KANK1, KBTBD4, KDELR2, KDM5A, KDM6B, KLF11, KLF12, KLHL18, KMT5B, KNTC1, L3MBTL3, LENG8, LIN52, LYPLA1, LZTS3, MACF1, MANEAL, MAP3K11, MBTPS2, MCU, MIEF2, MOCS1, MON2, NEUROD1, NFIA,
NFIB, NFIX, NINJ1, NKAIN1, NPPC, NSFL1C, NSMF, PABPC1L2A, PABPC1L2B, PARP8, PDAP1, PDE3A, PDE7B, PDIK1L, PER2, PIP4K2C, PLAGL2, PLD2, PLLP, PLXNB2, PPARD, PPARGC1A, PPIP5K1, PRRT4, PRSS46P,
PTK2, PTP4A1, PTPN11, PWWP2A, PXK, RABL2B, RALY, RARA, RCAN2, RDH8, RHBDD1, RHOC, RIBC1, RIMS2, RMND5A, RNF24, RP11-181C3.1, RP5-850E9.3, RPRD1B, RTN4RL2, SAMD12, SEH1L, SENP1, SH2B3, SH3GL2,
SHANK2, SIGLECL1, SIN3A, SIRT1, SIX5, SLC10A7, SLC16A2, SLC17A7, SLC35F1, SLX4, SNCAIP, SNCB, SNX33, SOCS5, SORBS2, SOX12, SOX4, SRRM4, ST3GAL6, ST6GALNAC4, STOX2, SULF2, SYT13, TBL1X, TCF3,
TCF4, THAP1, THAP11, THRB, TIPARP, TMEM198, TMTC4, TNFSF4, TP53INP2, TUBB6, UBP1, UIMC1, UPF2, USP10, USP47, VIM, VSIR, VSTM2L, VWC2L, WWC1, YPEL4, ZBTB47, ZFAT, ZFP36L2, ZMIZ1,
ZNF275, ZNF354C, ZNF385A, ZNF444, ZNF584, ZNF609, ZNF704, ZNF784

Score from -0.4 to -0.2 (277):
ACVR2B, ADGRL3, ADRA2A, AEBP2, AFF1, AFF3, AGO4, AHDC1, AKAP11, AMIGO1, APH1A, APPBP2, ARGLU1, ARL5B, ARPIN, ARRB1, ASXL3, ATCAY, ATP11C, BAG1, BAZ2B, BPNT2, BTG1, CABLES2, CACUL1,
CBFA2T2, CCAR2, CCNE1, CCNYL1, CD2AP, CDK14, CDK6, CDK8, CDR2L, CHMP7, CLMP, CLOCK, COTL1, CTD-2207O23.12, DAAM2, DACH1, DEK, DENND1A, DENND6A, DHDDS, DLST, DTX1, E2F3, EIF3J, ELF2,
FAM219B, FAM222B, FBXO10, FBXO46, FCMR, FLNB, FOSL2, FPGS, FRMD4A, GAB2, GALNTL6, GBA1, GLCCI1, GLTP, GNAI2, GPHN, GPR158, GPR3, GPRIN3, GRID1, H2AX, H6PD, HIF1A, HIF1AN, HMGA1,
HMGXB4, HNRNPUL1, HOXA13, HOXD12, HS6ST3, HSPA4L, HTRA2, ID3, IGF2BP1, ING1, INO80, IP6K1, IPMK, IPO8, IQSEC1, ITM2C, JMJD1C, JMJD8, JOSD1, KAT6B, KDM5C, KIAA0930, KIF26A, KMT2C, LHFPL3,
LHX1, LIMK1, LMAN1, LRATD1, LSM14A, LZTS1, MAML1, MAP2K7, MAPK6, MAPKBP1, MARCHF1, MARCKS, MBTD1, MFAP3, MGAT5B, MICAL3, MIER3, MIMS2, MINDY2, MLLT6, MTCL2, MXD1, MYEF2, NAPG, NBEA,
NBR1, NEBL, NETO1, NKAPD1, NNAT, NOP2, NOVA1, NPFFR1, NPTX1, NR3C1, NTM, NUP188, NXN, ONECUT2, OTUD3, PAN3, PAPPA, PAQR3, PARP2, PAX5, PCGF3, PCLO, PCMTD1, PDK1, PDP1,
PEDS1, PEDS1-UBE2V1, PEG10, PELI3, PHF20, PHF5A, PHOX2B, PLCH2, PLEKHM1, PLEKHO2, POPDC1, PPFIA4, PPM1L, PPP6R3, PROX1, PRPF40A, PSD2, PSME3, PSMF1, PTGFRN, PTPN4, RAB3GAP1, RALGPS1, RASSF8, RAVER1,
RB1CC1, RBBP4, RBPJ, RELA, RELCH, RELN, RHBDL3, RIMS4, RNF222, RNF38, ROCK2, RP11-766F14.2, RPS6KA1, RPUSD1, RRM1, RSF1, RSPO4, RTL6, SCN1B, SCN3B, SCRN1, SCRT1, SDC3, SEMA4C, SEPTIN11,
SERTAD4, SEZ6L2, SFMBT2, SFSWAP, SFXN2, SGTA, SH3GL1, SIM1, SLC20A1, SLC22A23, SLC23A2, SLC30A1, SLC38A1, SLC39A9, SLC4A8, SLC6A17, SLC6A8, SLCO3A1, SMAP2, SNAP25, SNX30, SOBP, SOX9, SPEG, SPRED1,
SRSF6, ST3GAL2, ST6GALNAC5, SYNGR3, SYS1, SZRD1, TAF10, TBC1D4, TCEAL3, TCEAL5, TEAD1, TENT4B, TET2, THRAP3, TMEM38B, TMEM40, TMOD2, TNIK, TOM1, TOM1L2, TRPC7, TTLL12, TULP4, UBE2Q1, UBE2V1,
UNC5A, UNC5D, USP39, VAPB, VDAC2, VEZF1, VPS26A, VPS26B, VPS37A, WDR55, WEE1, WNK2, WNT9A, XPR1, XRN1, YIPF5, ZBTB4, ZC3H7B, ZCCHC14, ZFHX3, ZFPM2, ZMYND11, ZNF282, ZNF292, ZNF607,
ZNF74, ZRANB1

Score weaker than -0.2, or not scored (219):
GBX2, CHD6, LIMS1, NEXMIF, EGFR, SCYL2, REPIN1, TRUB2, USP14, PHKG2, SMURF1, RIMKLA, TBL3, QSOX1, NCBP3, KCNH1, STXBP5, NRG2, TMEM132C, HIPK1, TRIM13, KIF21B, SESN3, EXT1, PPP1R3F,
PLXNA4, HOXD11, ESS2, STAG1, FADS1, NLGN2, CCNL2, TCF7L1, RNF150, KPNA3, MMAB, ANKS6, AZGP1, STXBP6, TSR1, CYB5R1, NIPBL, ZNF226, DMRT2, HAUS5, GINS2, CNOT6L, EDC3, ATG7, MON1B,
TJP1, MIER2, ASXL2, DEPDC5, MSI1, RGMA, FIGN, GRB7, FAHD2A, ZKSCAN4, B3GNT4, PER1, ANKFY1, TSPAN31, KCNK3, LCOR, NCOA1, DLG3, NSUN3, THRA, PRP4K, PIGG, MSH6, ENC1, EBF1,
C19orf25, MLXIP, ARHGAP35, KIAA1958, RAB22A, GMPPB, SETD6, AMER1, NFAT5, PACS1, YARS2, EBF2, CBX5, ADAMTSL3, GAS7, ZBTB8A, CTIF, SOX5, USP49, TMEM181, RP11-644F5.10, PPARGC1B, CACNA1A, SMG1, ILDR2,
RP11-315D16.2, PITPNM3, SV2A, ZBTB44, KIAA1217, MPRIP, RUBCNL, PHF21A, PHB2, MXD4, HNF4A, MEGF11, ARFGEF2, HDAC4, TP53BP2, SNTB2, E2F2, MCTP1, HIPK3, ZNF746, FOXE1, TRPC5, FRS2, FRMPD3, MRAS,
TNFAIP8, FOSB, ZBTB20, CACNA2D1, TRPS1, GATAD2B, LONRF3, CASTOR2, GABRB1, TAOK1, KCNK15, MEX3A, CREB1, SEMA6A, LMAN2L, ZEB2, LNPEP, RIMS3, GRHPR, KREMEN1, IFT70A, SCN8A, AHCYL2, IQSEC2, ARHGEF40,
ZER1, PPM1A, GK5, LGI4, RETSAT, UBE2R2, FBXO41, SCAI, CAMTA2, MYO1C, SHFL, KIF13A, SFMBT1, YWHAH, MTUS2, MTCL3, ENG, SRGAP3, ERBB4, ARL10, PRMT7, SOCS6, ROBO1, DNMT3A, ENOX2,
CDK19, PCNX1, SLC25A26, KAT6A, VANGL1, GGCX, SGSM2, OSBP2, PATZ1, ACVR2A, GID4, DNAJC15, MINK1, SLF2, RUVBL1, CALML4, CELSR3, LIMCH1, MTF2, FOXD1, CSRNP1, FGF10, RNF126, BRPF3, SIM2,
RAB11A, SNIP1, DNAAF19, BCL9L, CADM1, BYSL, PSTPIP1, ZNF148, PMVK, TERF2, ADAMTS5, MOGS, FOXK1, NOVA2, GIT1, ZNRD2, TCF12, TNRC6B, MARK2
